# HIP INDEX

Organism: Homo sapiens
Source: Enrichr library GWAS Catalog 2025
Set type: genes mapped to variants associated with a trait
Resource: https://www.ebi.ac.uk/gwas

Genes (250):
ABCA1, ABHD15, ACBD4, ACP2, ADAMTSL3, ADGRG6, AKR1C1, AKR1C2, AKR1E2, AMPD3, ANKS1A, APAF1, APOC1, ARID5B, ATG7, ATP1A1, ATP2B4, AUH, AVL9, BABAM2, BARX1, BAZ1A, BAZ1B, BCAR3, BCL2,
BCL2L11, BEND3, BHLHE41, BLTP3A, BUD23, CAVIN1, CCDC12, CCDC88B, CCDC92, CCND1, CDCA2, CDK15, CEBPA, CEP41, CLCN6, CLEC16A, CLIP1, CLOCK, CMIP, COBLL1, COL4A1, COL8A1, COPG1, CORO7-PAM16, CPA1,
CPA4, CPA5, CPEB4, CRPPA, CSPG4, CSTPP1, CYP19A1, CYTL1, DAB2IP, DDX17, DENND2B, DENR, DNAH10, DNAJA3, DNM3, DNMT3A, DRG2, DYM, E2F3, EBF2, ECHDC1, EFCC1, EMILIN2, EPN3, EYA2,
EYA4, FAM13A, FAM177A1, FGF1, FGFR4, FKBP4, FOXP1, FRMD8, FZD9, GANAB, GLI3, GLIS2, GNA12, GORAB, GRB14, H1-8, HCAR1, HHIP, HINT3, HIP1R, HMGA2, HMGXB4, HOMER2, HOXC12, HRH1,
HSD17B4, IFT122, IMPG2, INSR, IP6K1, IRX1, ITGA11, ITGA9, ITPR2, KIAA0408, KLF13, KLF14, KLHL31, LIAT1, LITAF, LLPH, LMNA, LRP4, LRP5, LRRC1, LRRC43, MACROD1, MAP4K5, MKRN2, MKRN2OS,
MLXIP, MLXIPL, MROH9, MTCL3, MTHFR, MTMR11, MXD3, MYEOV, MYO15A, MYO3B, NCOA2, NCOA7, NFIX, NID2, NKAIN1, NMT1, NMU, NOC3L, NPPB, NRIP3, NSD1, NUCLEOLIN, OPTC, PALM2AKAP2, PAM16,
PARP10, PASK, PDE3B, PEMT, PEPD, PIGC, PITPNM2, PLCD3, PLCE1, PLEC, PLXND1, PNPLA2, POM121, PPARG, PPP3R1, PRDM11, PRORP, PRPF3, PRR5L, PRRX1, PSMA1, PTCH1, PTPDC1, PTPN14, PUM1,
RABEP2, RAF1, RAI1, RALGAPA1, RFLNA, RFLNB, RIN3, RNF150, RPS6KA5, RRAS2, RSPO3, RUNX1, SBF2, SBNO1, SCARB1, SCYL1, SEMA3C, SETBP1, SH3GL3, SHLD1, SKAP2, SLBP, SLC24A3, SLC30A10, SLC38A11,
SLC38A9, SMG6, SNAI2, SNX10, SPATA20, SPON1, SPSB1, SRD5A3, SREBF1, SRL, SRP54, SSPN, SYN2, SYT13, TAB2, TACR3, TBX15, TCEA2, TCF15, TCF7L2, TET2, TFAP4, TFPI, TLCD3A, TMCC1,
TMEM165, TNFAIP8, TOM1, TOM1L2, TPCN2, TRH, TRMT11, TSC22D2, TSEN2, TSHZ2, UBALD2, UQCR10, VEGFA, VEGFB, VGLL3, VGLL4, VPS53, WARS2, WNT4, ZC3H11B, ZHX3, ZNF318, ZNF664, ZNRF3, ZSWIM2
